Organism: Homo sapiens
Source: Harmonizome dataset GeneRIF Biological Term Annotations
Set type: biological term
Association: gene-biological term associations from literature-supported statements describing functions of genes
Measurement: association by literature curation

Genes (264):
PTBP1, BSG, STK38, RELA, PLAUR, CPEB3, BAG3, STK3, PANK2, ATF6, SSB, PCSK9, KLK4, PCBP2, NPM1, OMA1, BAX, CCL2, F2, B2M, ERN1, TSHR, LDLR, CASP6, CCL23,
STIL, AGT, MAVS, PARP1, FASLG, AR, CAPN1, EEF2, LIMK1, IL1B, FTH1, MAP4K1, HTT, AGTR1, MMP13, MAPK14, RFC1, CSK, AREG, PAWR, LRIG1, ADGRG1, CASP3, TMPRSS11D, ELANE,
RECK, ADAM19, BANF1, MMP2, ANP32B, CXCL10, ATP2B4, SMYD3, ERBB3, VWF, DGCR8, GLP1R, MMP7, CASP2, VCP, SEMG1, ACAN, PLG, SERPINA6, SPHK1, SERPINA5, MMP14, FURIN, KAT5, NUMA1,
BMP1, BCAM, LMO2, NRG1, BCL2, BRCA2, KNG1, LNPEP, LCP1, ITM2B, SPP1, CDK5, SNCA, IFNAR2, F5, LACRT, H2AX, SET, BDKRB2, ADAM17, F3, CASP1, THBS1, CDH2, DCAF1,
STK38L, MEFV, TMPRSS6, TARDBP, CDC6, BID, PROC, EGFR, PI3, CYTL1, DFFB, CAPN3, CSTF2T, BPIFA1, APP, IREB2, NME1, CHGA, TNFSF10, CASP8, ADAMTS4, VAPB, TNFAIP3, KHSRP, FANCD2,
CXCL12, PLD1, CASP10, SERPINF2, DPP4, QSOX1, TRPM7, SEMG2, CASP9, PCNA, A2M, FAS, KRT18, MBTPS1, BUB1, ODR4, CCND1, KMT2A, AHNAK, ACP5, VCAN, GSN, EIF4G1, FHOD1, STAT3,
MYH9, TLX1, PPBP, IL1A, ADAMTS5, IL6R, CTNNB1, GMNN, MAP3K5, WWP1, PUS10, CCNB1, HSPG2, AMH, TLR2, PPP1R12A, VEGFC, ASPG, PECAM1, PTGS2, HJV, C5, IL15, PLEKHO1, SLPI,
ADAM10, SLC4A1, UBE4B, TNF, IRAK3, LRPPRC, GP5, MAPT, CIAPIN1, BIRC2, LGMN, CUX1, FOXO3, NUP62, COL23A1, DICER1, SCNN1G, ALDH1A1, STAT1, TP53, TRAF6, VEGFD, GZMB, PRKDC, ADAMTS7,
RUNX1T1, SERPINA1, CXCL8, SNAP25, IL15RA, NEDD4, CREB3L1, NCAM1, MALT1, SERPINE1, MAGEA4, ATP6AP2, KLK14, SPI1, CTSB, FBN1, CASP7, PODXL, CD44, CTSG, TP63, MATN3, IL6ST, NEO1, PIK3CG,
CXCL9, CDH1, TMPRSS15, CSF2RA, UTS2, MTDH, DNAJC10, AKT1, CDH5, MSR1, TSC2, ATXN7, CDK5R1, RAD21, RUNX1, YIPF3, KISS1, DSG2, AIMP1, COL5A1, MAP1LC3B, PIGR, MIR377, IL21R, NPC1,
HSP90AB1, KLK7, TAL1, NQO2, JAG1, BIRC5, PLD2, ANK1, DFFA, ATXN3, ADAMTS13, SNAP23, PNOC, CFH

Set: cleaved
